# cellular response to external biotic stimulus

Organism: Mus musculus
Source: Gene Ontology annotations
Aspect: biological process
Evidence codes: IEA electronic annotation

Any process that results in a change in state or activity of a cell (in terms of movement, secretion, enzyme production, gene expression, etc.) as a result of an external biotic stimulus, an external stimulus caused by, or produced by living things.

Genes annotated directly (1):
- Cda (cytidine deaminase): involved in, IEA

Identifier: GO:0071217
Parent terms: is a response to external biotic stimulus; is a cellular response to biotic stimulus; is a cellular response to external stimulus
